Organism: Homo sapiens
Source: Enrichr library Virus-Host PPI P-HIPSTer 2020
Set type: human proteins that interact, or are predicted to interact, with a virus or viral protein
Resource: http://phipster.org/

Genes (15):
CUL1 HSPA5 BRCA1 FN1 YWHAZ YWHAB SFN YWHAG NPM1 EP300 YWHAQ YWHAE RB1 GRB2 YWHAH

Gene list: WU Polyomavirus Major capsid protein VP1
